Organism: Homo sapiens
Source: Harmonizome dataset GO Biological Process Annotations
Set type: biological process
Association: gene-biological process associations from curated gene annotations
Measurement: association by literature curation

Genes (13):
BCL2L1, CSK, GOPC, LRRC15, LYPLA1, LYPLAL1, PID1, PKDCC, PPFIA1, PPP2R5A, RHOQ, TMBIM1, TMEM59

Gene set: negative regulation of establishment of protein localization to plasma membrane
Any process that decreases the frequency, rate or extent of the directed movement of a protein to a specific location in the plasma membrane. (Gene Ontology, GO_0090005)
Link: http://amigo.geneontology.org/amigo/term/GO:0090005
